Set: ABC-type Xenobiotic Transporter Activity (GO:0008559)
Species: Homo sapiens
Database: Enrichr library GO Molecular Function 2026
Set type: genes annotated to a Gene Ontology molecular function
Resource: http://www.geneontology.org/

Genes (11):
- ABCC11 (ATP binding cassette subfamily C member 11)
- ABCC3 (ATP binding cassette subfamily C member 3)
- ABCB1 (ATP binding cassette subfamily B member 1)
- ABCG2 (ATP binding cassette subfamily G member 2 (JR blood group))
- ABCC10 (ATP binding cassette subfamily C member 10)
- ABCC2 (ATP binding cassette subfamily C member 2)
- ABCA3 (ATP binding cassette subfamily A member 3)
- ABCB11 (ATP binding cassette subfamily B member 11)
- ABCC5 (ATP binding cassette subfamily C member 5)
- ABCA8 (ATP binding cassette subfamily A member 8)
- ABCC1 (ATP binding cassette subfamily C member 1 (ABCC1 blood group))
